# Synapses

Organism: Homo sapiens
Source: miEAA, MNDR precursor

microRNAs (413):
hsa-mir-2110 hsa-mir-1301 hsa-mir-96 hsa-mir-450b hsa-mir-451b hsa-mir-526b hsa-mir-133b hsa-mir-605 hsa-mir-492 hsa-mir-197 hsa-mir-590 hsa-mir-205 hsa-mir-1827 hsa-mir-433 hsa-mir-708 hsa-mir-151b hsa-mir-301b hsa-mir-452 hsa-mir-574 hsa-mir-302f hsa-mir-551a hsa-mir-718 hsa-mir-525 hsa-mir-191 hsa-mir-654
hsa-mir-378g hsa-mir-1909 hsa-mir-1271 hsa-mir-29a hsa-mir-148a hsa-mir-663a hsa-mir-302d hsa-mir-147b hsa-mir-4257 hsa-mir-335 hsa-mir-151a hsa-mir-21 hsa-mir-611 hsa-mir-744 hsa-mir-642a hsa-let-7c hsa-mir-2861 hsa-mir-513b hsa-mir-200a hsa-mir-1207 hsa-mir-484 hsa-mir-148b hsa-mir-619 hsa-mir-630 hsa-mir-765
hsa-mir-637 hsa-mir-518e hsa-mir-523 hsa-mir-591 hsa-mir-221 hsa-mir-641 hsa-mir-127 hsa-mir-136 hsa-mir-1471 hsa-mir-1249 hsa-mir-200c hsa-mir-370 hsa-mir-520e hsa-mir-3196 hsa-mir-548b hsa-mir-377 hsa-mir-922 hsa-mir-98 hsa-mir-27b hsa-mir-487a hsa-mir-126 hsa-mir-1273c hsa-mir-501 hsa-mir-337 hsa-mir-330
hsa-mir-146b hsa-mir-339 hsa-mir-539 hsa-mir-505 hsa-mir-296 hsa-mir-507 hsa-mir-596 hsa-mir-557 hsa-mir-1228 hsa-mir-33b hsa-mir-122 hsa-mir-571 hsa-mir-186 hsa-mir-497 hsa-mir-490 hsa-mir-1247 hsa-mir-297 hsa-mir-374b hsa-mir-570 hsa-mir-204 hsa-mir-1303 hsa-mir-345 hsa-mir-636 hsa-mir-30b hsa-mir-381
hsa-mir-944 hsa-mir-378c hsa-mir-302e hsa-mir-323a hsa-mir-489 hsa-mir-1236 hsa-mir-324 hsa-mir-323b hsa-mir-601 hsa-mir-520d hsa-mir-363 hsa-mir-506 hsa-mir-421 hsa-mir-938 hsa-mir-572 hsa-mir-1245a hsa-mir-650 hsa-mir-190b hsa-mir-15a hsa-mir-567 hsa-mir-663b hsa-mir-873 hsa-mir-23b hsa-mir-449b hsa-mir-511
hsa-mir-20b hsa-mir-1299 hsa-mir-200b hsa-mir-99b hsa-mir-190a hsa-mir-614 hsa-mir-1296 hsa-mir-374a hsa-mir-22 hsa-let-7d hsa-mir-224 hsa-mir-494 hsa-mir-1229 hsa-mir-642b hsa-mir-632 hsa-mir-627 hsa-mir-130b hsa-mir-616 hsa-mir-520h hsa-mir-589 hsa-mir-216b hsa-mir-152 hsa-mir-449c hsa-mir-874 hsa-mir-520g
hsa-mir-448 hsa-mir-365a hsa-mir-544a hsa-mir-135b hsa-mir-519c hsa-mir-107 hsa-mir-3163 hsa-mir-30e hsa-mir-99a hsa-mir-675 hsa-mir-648 hsa-mir-33a hsa-mir-1246 hsa-mir-326 hsa-mir-196b hsa-mir-517c hsa-mir-622 hsa-mir-598 hsa-mir-487b hsa-mir-300 hsa-mir-662 hsa-mir-409 hsa-mir-199b hsa-mir-513c hsa-mir-320a
hsa-mir-144 hsa-mir-498 hsa-mir-488 hsa-mir-769 hsa-mir-519e hsa-mir-640 hsa-mir-599 hsa-mir-10b hsa-mir-3940 hsa-mir-1290 hsa-mir-20a hsa-mir-195 hsa-mir-454 hsa-mir-659 hsa-mir-298 hsa-mir-140 hsa-mir-1305 hsa-mir-500b hsa-let-7b hsa-mir-215 hsa-mir-499b hsa-mir-411 hsa-mir-603 hsa-mir-449a hsa-mir-495
hsa-mir-376c hsa-mir-569 hsa-mir-379 hsa-mir-378b hsa-mir-182 hsa-mir-608 hsa-mir-621 hsa-mir-542 hsa-mir-1293 hsa-mir-629 hsa-mir-25 hsa-mir-100 hsa-mir-592 hsa-mir-18b hsa-mir-552 hsa-mir-130a hsa-mir-760 hsa-mir-155 hsa-mir-143 hsa-mir-23a hsa-mir-15b hsa-mir-181c hsa-mir-711 hsa-let-7i hsa-mir-431
hsa-mir-92b hsa-mir-145 hsa-mir-383 hsa-mir-210 hsa-mir-504 hsa-mir-214 hsa-mir-19a hsa-mir-425 hsa-mir-1183 hsa-mir-1245b hsa-mir-655 hsa-mir-3148 hsa-mir-633 hsa-mir-508 hsa-mir-185 hsa-mir-342 hsa-mir-18a hsa-mir-532 hsa-mir-503 hsa-mir-610 hsa-mir-1227 hsa-mir-423 hsa-mir-545 hsa-mir-575 hsa-mir-527
hsa-mir-602 hsa-mir-422a hsa-mir-302c hsa-mir-1258 hsa-mir-612 hsa-mir-198 hsa-mir-758 hsa-let-7e hsa-mir-154 hsa-mir-668 hsa-mir-382 hsa-mir-500a hsa-mir-1915 hsa-mir-223 hsa-mir-211 hsa-mir-1179 hsa-mir-372 hsa-mir-206 hsa-mir-150 hsa-mir-325 hsa-mir-216a hsa-mir-149 hsa-mir-365b hsa-mir-28 hsa-mir-378h
hsa-mir-593 hsa-mir-647 hsa-mir-520b hsa-mir-766 hsa-mir-302b hsa-mir-624 hsa-mir-1224 hsa-mir-202 hsa-mir-615 hsa-mir-139 hsa-mir-1234 hsa-mir-302a hsa-mir-132 hsa-mir-628 hsa-mir-30d hsa-mir-367 hsa-mir-146a hsa-mir-544b hsa-mir-658 hsa-mir-451a hsa-mir-193b hsa-mir-373 hsa-mir-519b hsa-mir-638 hsa-mir-1231
hsa-mir-183 hsa-mir-376b hsa-mir-1323 hsa-mir-1322 hsa-mir-661 hsa-mir-31 hsa-mir-517a hsa-mir-3186 hsa-mir-518b hsa-mir-187 hsa-mir-502 hsa-mir-26b hsa-mir-217 hsa-mir-106a hsa-mir-93 hsa-mir-378i hsa-mir-1275 hsa-mir-362 hsa-mir-331 hsa-mir-208b hsa-mir-1469 hsa-mir-933 hsa-mir-34a hsa-mir-142 hsa-mir-384
hsa-mir-299 hsa-mir-192 hsa-mir-301a hsa-mir-30a hsa-mir-208a hsa-mir-635 hsa-mir-455 hsa-mir-346 hsa-mir-188 hsa-mir-338 hsa-mir-4306 hsa-mir-561 hsa-mir-125a hsa-mir-320e hsa-mir-212 hsa-mir-375 hsa-mir-942 hsa-mir-32 hsa-mir-582 hsa-mir-660 hsa-mir-34c hsa-mir-519d hsa-mir-935 hsa-mir-646 hsa-mir-340
hsa-mir-520c hsa-mir-483 hsa-mir-1260a hsa-mir-378a hsa-mir-17 hsa-mir-520a hsa-mir-34b hsa-mir-520f hsa-mir-369 hsa-mir-361 hsa-mir-584 hsa-mir-222 hsa-mir-493 hsa-mir-1256 hsa-mir-767 hsa-mir-1202 hsa-mir-141 hsa-mir-657 hsa-mir-134 hsa-mir-3151 hsa-mir-518f hsa-mir-485 hsa-mir-524 hsa-mir-147a hsa-mir-1180
hsa-mir-27a hsa-mir-671 hsa-mir-410 hsa-mir-652 hsa-mir-577 hsa-mir-429 hsa-mir-1286 hsa-mir-193a hsa-mir-371a hsa-mir-1297 hsa-mir-106b hsa-mir-885 hsa-mir-424 hsa-let-7g hsa-mir-499a hsa-mir-583 hsa-mir-1287 hsa-mir-625 hsa-mir-518c hsa-mir-432 hsa-mir-328 hsa-mir-600 hsa-mir-95 hsa-mir-522 hsa-mir-378f
hsa-mir-617 hsa-mir-548c hsa-mir-595 hsa-mir-564 hsa-mir-2355 hsa-mir-510 hsa-mir-181d hsa-mir-10a hsa-mir-491 hsa-mir-29c hsa-mir-1181 hsa-mir-1266 hsa-mir-378e
